Organism: Homo sapiens
Source: Alliance of Genome Resources disease annotations (part 1 of 2)
Evidence codes: IAGP association of genotype and phenotype; IDA direct assay; IEA electronic annotation; IEP expression pattern; IMP mutant phenotype

Associated genes (430):
- ABAT: implicated via orthology, IEA based on Abat (Rno)
- ABCC8: implicated, IAGP PMID:11030411
- ABCC9: marker via orthology, IEA based on Abcc9 (Rno)
- ABO: implicated, IAGP PMID:32379894
- ACE: implicated, IAGP PMID:17283861 | implicated via orthology, IEA based on Ace (Rno)
- ACE2: marker via orthology, IEA based on Ace2 (Rno) | implicated, IAGP PMID:16459167
- ACSM3 (acyl-CoA synthetase medium chain family member 3): implicated via orthology, IEA based on Acsm3 (Rno)
- ACTC1: marker via orthology, IEA based on Actc1 (Rno)
- ADA: implicated via orthology, IEA based on Ada (Rno)
- ADAMTS16: implicated via orthology, IEA based on Adamts16 (Rno)
- ADCY5: marker via orthology, IEA based on Adcy5 (Rno)
- ADD1: implicated, IAGP PMID:9149697 | implicated via orthology, IEA based on Add1 (Rno)
- ADD2: implicated via orthology, IEA based on Add2 (Rno) | implicated, IAGP PMID:24652215
- ADD3: implicated via orthology, IEA based on Add3 (Rno)
- ADIPOQ: marker, IEP PMID:19222669
- ADM: marker via orthology, IEA based on Adm (Rno) | marker, IEP PMID:16625237
- ADORA1: implicated via orthology, IEA based on Adora1 (Rno)
- ADRA1A: implicated, IDA PMID:19011682 | marker via orthology, IEA based on Adra1a (Rno)
- ADRA2A: marker via orthology, IEA based on Adra2a (Rno)
- ADRA2B: implicated, IAGP PMID:18953403 | implicated via orthology, IEA based on Adra2b (Rno)
- ADRB1: marker via orthology, IEA based on Adrb1 (Rno) | implicated, IDA PMID:20398560
- ADRB2: implicated, IAGP PMID:16685203; IAGP PMID:20484896; IAGP PMID:20739939; 1 more | marker via orthology, IEA based on Adrb2 (Rno)
- ADRB3: implicated, IAGP PMID:10981554
- AGER: marker via orthology, IEA based on Ager (Rno)
- AGT: implicated, IAGP PMID:1394429; IAGP PMID:21312059; IAGP PMID:17334527; 2 more | marker via orthology, IEA based on Agt (Rno)
- AGTR1: marker via orthology, IEA based on Agtr1a (Rno), Agtr1b (Rno) | implicated via orthology, IEA based on Agtr1a (Rno) | implicated, IAGP PMID:16519598
- AGTR2 (angiotensin II receptor type 2): marker via orthology, IEA based on Agtr2 (Rno)
- AGTRAP: marker via orthology, IEA based on Agtrap (Rno)
- AGXT2: implicated, IAGP PMID:33879046
- AHR: marker via orthology, IEA based on Ahr (Rno)
- AHRR: marker via orthology, IEA based on Ahrr (Rno)
- AKT1: implicated via orthology, IEA based on Akt1 (Rno)
- AKT2: marker via orthology, IEA based on Akt2 (Rno)
- ALDH2: implicated, IAGP PMID:11510748
- ALOX12: marker via orthology, IEA based on Alox12 (Rno)
- ALOX5: implicated via orthology, IEA based on Alox5 (Rno)
- ANGPT1: implicated, IMP PMID:18285514 | marker, IEP PMID:16942942
- ANXA1: marker via orthology, IEA based on Anxa1 (Rno)
- APLN: marker via orthology, IEA based on Apln (Rno)
- APOA1: marker via orthology, IEA based on Apoa1 (Rno)
- APOE: marker via orthology, IEA based on Apoe (Rno)
- APP: marker via orthology, IEA based on App (Rno)
- AQP1: marker via orthology, IEA based on Aqp1 (Rno)
- AQP2: marker via orthology, IEA based on Aqp2 (Rno)
- AQP4 (aquaporin 4): marker via orthology, IEA based on Aqp4 (Rno)
- AR (androgen receptor): implicated via orthology, IEA based on Ar (Rno)
- ARG1: implicated via orthology, IEA based on Arg1 (Rno)
- ARG2: implicated via orthology, IEA based on Arg2 (Rno)
- ARHGDIA: marker via orthology, IEA based on Arhgdia (Rno)
- ARID1B: marker via orthology, IEA based on Arid1b (Rno)
- ARNT: marker via orthology, IEA based on Arnt (Rno)
- ARRB2: marker via orthology, IEA based on Arrb2 (Rno)
- ATF2: implicated via orthology, IEA based on Atf2 (Rno)
- ATG7: marker via orthology, IEA based on Atg7 (Rno)
- ATP1A1: implicated via orthology, IEA based on Atp1a1 (Rno)
- ATP1A2: implicated, IAGP PMID:11257061 | marker via orthology, IEA based on Atp1a2 (Rno)
- ATP2A3: marker via orthology, IEA based on Atp2a3 (Rno)
- ATP2B1: marker via orthology, IEA based on Atp2b1 (Rno)
- ATP5F1A: marker via orthology, IEA based on Atp5f1a (Rno)
- ATP6AP2: marker via orthology, IEA based on Atp6ap2 (Rno)
- AVP: marker via orthology, IEA based on Avp (Rno)
- AVPR1A: implicated, IAGP PMID:17653244 | marker via orthology, IEA based on Avpr1a (Rno)
- AVPR2: implicated via orthology, IEA based on Avpr2 (Rno)
- B2M: marker, IEP PMID:15957539
- BAD: marker via orthology, IEA based on Bad (Rno)
- BAX: marker via orthology, IEA based on Bax (Rno)
- BCHE: marker, IEP PMID:12387587
- BCL2 (BCL2 apoptosis regulator): marker via orthology, IEA based on Bcl2 (Rno)
- BDKRB1: implicated via orthology, IEA based on Bdkrb1 (Rno) | implicated, IAGP PMID:15643125
- BDKRB2: marker via orthology, IEA based on Bdkrb2 (Rno) | implicated, IAGP PMID:10904024
- BECN1: marker via orthology, IEA based on Becn1 (Rno)
- BMAL2: implicated, IAGP PMID:17728404
- BMP2: marker via orthology, IEA based on Bmp2 (Rno)
- BRCA1: implicated, IMP PMID:24239235
- C3 (complement C3): marker via orthology, IEA based on C3 (Rno)
- CACNB2: implicated, IAGP PMID:24338417
- CAPN6: marker via orthology, IEA based on Capn6 (Rno)
- CAPN9: marker via orthology, IEA based on Capn9 (Rno)
- CASP3 (caspase 3): implicated via orthology, IEA based on Casp3 (Rno)
- CASP8: marker via orthology, IEA based on Casp8 (Rno)
- CASP9: marker via orthology, IEA based on Casp9 (Rno)
- CAST: marker via orthology, IEA based on Cast (Rno)
- CAT: marker via orthology, IEA based on Cat (Rno)
- CAV1: marker via orthology, IEA based on Cav1 (Rno)
- CCL2: marker via orthology, IEA based on Ccl2 (Rno)
- CCL28: marker via orthology, IEA based on Ccl28 (Rno)
- CCL5 (C-C motif chemokine ligand 5): marker, IEP PMID:15668187
- CCNE1: marker via orthology, IEA based on Ccne1 (Rno)
- CCR5: implicated, IAGP PMID:12680626 | marker via orthology, IEA based on Ccr5 (Rno)
- CD14: implicated, IAGP PMID:22072187
- CD36: marker via orthology, IEA based on Cd36 (Rno)
- CD82: marker via orthology, IEA based on Cd82 (Rno)
- CDKN2A: marker via orthology, IEA based on Cdkn2a (Rno) | marker, IEP PMID:18504326
- CDO1: marker via orthology, IEA based on Cdo1 (Rno)
- CHGA: marker via orthology, IEA based on Chga (Rno) | implicated, IAGP PMID:21061160
- CHI3L1: marker via orthology, IEA based on Chi3l1 (Rno)
- CHST12: marker via orthology, IEA based on Chst12 (Rno)
- CLCNKB: implicated, IAGP PMID:15148291
- CLDN16: implicated via orthology, IEA based on Cldn16 (Rno)
- CLOCK: marker via orthology, IEA based on Clock (Rno)
- CLU: implicated, IAGP PMID:15925890
- CNR1: implicated via orthology, IEA based on Cnr1 (Rno)
- COL6A3: implicated, IAGP PMID:30226566
- COMT: implicated, IAGP PMID:17143180 | implicated via orthology, IEA based on Comt (Rno)
- CORIN: implicated, IAGP PMID:16216958; IAGP PMID:17485366
- COX5B: marker via orthology, IEA based on Cox5b (Rno)
- CPS1: marker via orthology, IEA based on Cps1 (Rno)
- CREB1 (cAMP responsive element binding protein 1): implicated via orthology, IEA based on Creb1 (Rno)
- CRHR1: implicated via orthology, IEA based on Crhr1 (Rno)
- CRP: implicated, IDA PMID:19056836 | marker via orthology, IEA based on Crp (Rno) | marker, IEP PMID:6720266
- CTF1: marker via orthology, IEA based on Ctf1 (Rno) | marker, IEP PMID:15716706
- CTSC: marker via orthology, IEA based on Ctsc (Rno)
- CYBA: implicated via orthology, IEA based on Cyba (Rno) | implicated, IAGP PMID:12729892
- CYBB: marker via orthology, IEA based on Cybb (Rno)
- CYP11A1: marker via orthology, IEA based on Cyp11a1 (Rno)
- CYP11B1: implicated via orthology, IEA based on Cyp11b1 (Rno), Cyp11b2 (Rno)
- CYP11B2 (cytochrome P450 family 11 subfamily B member 2): implicated, IAGP PMID:10024332
- CYP19A1: marker via orthology, IEA based on Cyp19a1 (Rno)
- CYP1A1: marker via orthology, IEA based on Cyp1a1 (Rno)
- CYP1B1: marker via orthology, IEA based on Cyp1b1 (Rno)
- CYP2C18 (cytochrome P450 family 2 subfamily C member 18): marker via orthology, IEA based on Cyp2c11 (Rno)
- CYP2C9: implicated, IDA PMID:19669737; IAGP PMID:17305793
- CYP2J2: implicated, IAGP PMID:17286575; IMP PMID:20501636
- CYP2R1: implicated, IAGP PMID:24974252; IAGP PMID:28760944; IAGP PMID:30192652; 1 more
- CYP4A11: implicated, IAGP PMID:16144986 | marker via orthology, IEA based on Cyp4a1 (Rno), Cyp4a8 (Rno)
- CYP4A22: marker via orthology, IEA based on Cyp4a1 (Rno), Cyp4a8 (Rno)
- CYP4F11: marker via orthology, IEA based on Cyp4f1 (Rno)
- CYP4F12: marker via orthology, IEA based on Cyp4f1 (Rno)
- CYP4F2: marker via orthology, IEA based on Cyp4f1 (Rno)
- CYP4F8 (cytochrome P450 family 4 subfamily F member 8): marker via orthology, IEA based on Cyp4f1 (Rno)
- DBH: marker via orthology, IEA based on Dbh (Rno) | implicated, IAGP PMID:20814407
- DDAH1: implicated, IAGP PMID:16444868
- DIO2: implicated, IAGP PMID:17224473
- DRD1: implicated, IAGP PMID:10948075
- DRD2: implicated, IAGP PMID:11494094; IAGP PMID:15939106
- DRD3: implicated via orthology, IEA based on Drd3 (Rno)
- DUSP1: marker via orthology, IEA based on Dusp1 (Rno)
- DYNLL1: implicated via orthology, IEA based on Dynll1 (Rno)
- ECE1: implicated, IAGP PMID:15126915 | marker via orthology, IEA based on Ece1 (Rno)
- EDN1: implicated, IAGP PMID:17444275; IMP PMID:11078355; IAGP PMID:19730395 | marker via orthology, IEA based on Edn1 (Rno) | marker, IEP PMID:18496905
- EDN2: marker, IEP PMID:15007037 | implicated, IAGP PMID:10489105; IAGP PMID:10976780
- EDNRA: marker via orthology, IEA based on Ednra (Rno) | implicated, IAGP PMID:14616768
- EDNRB: implicated via orthology, IEA based on Ednrb (Rno)
- EGFR: marker via orthology, IEA based on Egfr (Rno)
- EGLN1: implicated via orthology, IEA based on Egln1 (Rno)
- EIF4G2: marker via orthology, IEA based on Eif4g2 (Rno)
- ENG: marker via orthology, IEA based on Eng (Rno)
- ENO1: marker via orthology, IEA based on Eno1 (Rno)
- ENO2: marker, IEP PMID:21130083
- ENTPD2: marker via orthology, IEA based on Entpd2 (Rno)
- EP300: marker via orthology, IEA based on Ep300 (Rno)
- EPHX2: implicated, IAGP PMID:20065888 | implicated via orthology, IEA based on Ephx2 (Rno)
- EPOR: marker, IEP PMID:19458615
- ESR2: implicated, IAGP PMID:11185739; IAGP PMID:15167447 | implicated via orthology, IEA based on Esr2 (Rno)
- F11R: implicated, IAGP PMID:18067551 | marker via orthology, IEA based on F11r (Rno)
- F2R: implicated via orthology, IEA based on F2r (Rno)
- F3: marker via orthology, IEA based on F3 (Rno)
- F7: marker, IEP PMID:8123879 | marker via orthology, IEA based on F7 (Rno) | implicated, IDA PMID:10450539
- FABP1: marker, IEP PMID:15830271
- FABP3: implicated, IAGP PMID:18437121
- FADD: marker via orthology, IEA based on Fadd (Rno)
- FADS1: marker via orthology, IEA based on Fads1 (Rno)
- FAH (fumarylacetoacetate hydrolase): marker via orthology, IEA based on Fah (Rno)
- FBN1: marker via orthology, IEA based on Fbn1 (Rno)
- FGF2: marker via orthology, IEA based on Fgf2 (Rno)
- FMO3: implicated, IAGP PMID:9536088
- FN1: implicated via orthology, IEA based on Fn1 (Rno)
- FOS: marker via orthology, IEA based on Fos (Rno)
- FOXP3 (forkhead box P3): marker via orthology, IEA based on Foxp3 (Rno)
- FTO: implicated, IAGP PMID:20031594
- GABBR1: marker via orthology, IEA based on Gabbr1 (Rno)
- GAL: marker via orthology, IEA based on Gal (Rno)
- GATA5 (GATA binding protein 5): implicated, IAGP PMID:26617239
- GCH1: implicated, IMP PMID:12925450; IAGP PMID:17717598 | marker via orthology, IEA based on Gch1 (Rno)
- GCK: implicated, IAGP PMID:9324112
- GJA1: marker via orthology, IEA based on Gja1 (Rno)
- GJA5: implicated via orthology, IEA based on Gja5 (Rno)
- GLCCI1: implicated, IAGP PMID:29224020
- GLCE: implicated, IAGP PMID:27699767
- GLP1R: implicated via orthology, IEA based on Glp1r (Rno)
- GNAI2: marker via orthology, IEA based on Gnai2 (Rno)
- GNAI3: marker via orthology, IEA based on Gnai3 (Rno)
- GNAS (GNAS complex locus): implicated, IAGP PMID:12215464
- GNB3: implicated, IAGP PMID:11230982; IAGP PMID:10526907
- GPX1: marker via orthology, IEA based on Gpx1 (Rno) | marker, IEP PMID:17198913
- GPX3: implicated, IAGP PMID:32034489; IAGP PMID:21933611 | marker via orthology, IEA based on Gpx3 (Rno) | marker, IEP PMID:8244188
- GRK2: marker via orthology, IEA based on Grk2 (Rno)
- GRK3: marker via orthology, IEA based on Grk3 (Rno)
- GRK5 (G protein-coupled receptor kinase 5): marker via orthology, IEA based on Grk5 (Rno)
- GSK3B: marker via orthology, IEA based on Gsk3b (Rno)
- GSR: marker via orthology, IEA based on Gsr (Rno) | marker, IEP PMID:17198913
- GSTM1: marker via orthology, IEA based on Gstm1 (Rno), Gstm2 (Rno) | implicated, IAGP PMID:19279659
- GSTM2: marker via orthology, IEA based on Gstm2 (Rno)
- GSTM5: marker via orthology, IEA based on Gstm2 (Rno)
- GSTT1: implicated, IAGP PMID:11477481; IAGP PMID:32034489
- H2AX: implicated via orthology, IEA based on H2ax (Rno)
- HAVCR1: marker via orthology, IEA based on Havcr1 (Rno)
- HDAC6: marker via orthology, IEA based on Hdac6 (Rno)
- HDAC8: marker via orthology, IEA based on Hdac8 (Rno)
- HGF: implicated, IAGP PMID:15127882
- HIF1A: marker via orthology, IEA based on Hif1a (Rno) | marker, IEP PMID:15862159
- HK2: marker via orthology, IEA based on Hk2 (Rno)
- HLA-DQA1: implicated, IAGP PMID:11798899
- HMOX1: implicated, IAGP PMID:12872043; IMP PMID:20836698 | implicated via orthology, IEA based on Hmox1 (Rno)
- HP: implicated, IAGP PMID:8228210; IAGP PMID:7606649 | marker via orthology, IEA based on Hp (Rno)
- HPR (haptoglobin-related protein): marker via orthology, IEA based on Hp (Rno)
- HRH3: implicated via orthology, IEA based on Hrh3 (Rno)
- HSD11B1 (hydroxysteroid 11-beta dehydrogenase 1): implicated, IAGP PMID:15452033
- HSD11B2 (hydroxysteroid 11-beta dehydrogenase 2): implicated, IAGP PMID:9683587 | implicated via orthology, IEA based on Hsd11b2 (Rno)
- HSD17B4 (hydroxysteroid 17-beta dehydrogenase 4): marker via orthology, IEA based on Hsd17b4 (Rno)
- HSD3B1: marker via orthology, IEA based on Hsd3b1 (Rno) | implicated, IAGP PMID:12054649
- HSD3B2: marker via orthology, IEA based on Hsd3b2 (Rno)
- HSPA8 (heat shock protein family A (Hsp70) member 8): marker, IEP PMID:17341625
- HSPD1: marker via orthology, IEA based on Hspd1 (Rno)
- HSPG2: marker via orthology, IEA based on Hspg2 (Rno)
- HTR1B: marker via orthology, IEA based on Htr1b (Rno)
- HTR2A: implicated, IAGP PMID:11378836
- HTRA1: implicated, IAGP PMID:21682878
- ICAM1: marker, IEP PMID:18619052
- IGF1: marker via orthology, IEA based on Igf1 (Rno) | marker, IEP PMID:16431135
- IGF1R: marker via orthology, IEA based on Igf1r (Rno)
- IGFBP2 (insulin like growth factor binding protein 2): marker via orthology, IEA based on Igfbp2 (Rno)
- IKBKB: marker via orthology, IEA based on Ikbkb (Rno)
- IL10: marker via orthology, IEA based on Il10 (Rno)
- IL17A (interleukin 17A): marker, IEP PMID:26502942
- IL1B: marker, IEP PMID:15990729 | implicated via orthology, IEA based on Il1b (Rno)
- IL1RN: implicated via orthology, IEA based on Il1rn (Rno) | implicated, IAGP PMID:11840488
- IL6: implicated, IAGP PMID:12846758; IDA PMID:19043252 | marker, IEP PMID:26502942
- IL6R: marker, IEP PMID:11778537
- IL6ST (interleukin 6 cytokine family signal transducer): marker, IEP PMID:11778537
- INPPL1: implicated, IAGP PMID:15220217
- INS: implicated via orthology, IEA based on Ins2 (Rno)
- INVS: implicated, IAGP PMID:19177160
- ITGA9: implicated, IAGP PMID:20479155
- ITGAV: marker via orthology, IEA based on Itgav (Rno)
- JUN: implicated via orthology, IEA based on Jun (Rno)
- KCNA3: marker, IEP PMID:24524604
- KCNA5: marker via orthology, IEA based on Kcna5 (Rno)
- KCNAB1: marker via orthology, IEA based on Kcnab1 (Rno)
- KCNJ11: marker via orthology, IEA based on Kcnj11 (Rno)
- KCNJ8: implicated via orthology, IEA based on Kcnj8 (Rno)

Disease: hypertension
An artery disease characterized by chronic elevated blood pressure in the arteries.
Identifier: DOID:10763
Synonyms: high blood pressure; high blood pressures; HTN; hyperpiesia; vascular hypertensive disorder
Parent terms: is a artery disease
Child terms with annotated genes: hypertension and brachydactyly syndrome (1); malignant hypertension (4); essential hypertension (34); secondary hypertension (58); hypertensive retinopathy (1); pulmonary hypertension (262); Pregnancy-Induced Hypertension (143)
